Gene set: NPHP3-related Meckel-like syndrome ORPHA:3032
Species: Homo sapiens
Database: Enrichr library Orphanet Augmented 2021
Set type: genes associated with a disease
Resource: http://www.orphadata.org/

Genes (101):
- ABCA9 (ATP binding cassette subfamily A member 9)
- AGO3 (argonaute RISC catalytic component 3)
- AKAP9 (A-kinase anchoring protein 9)
- ANKRD36 (ankyrin repeat domain 36)
- ANKRD36B (ankyrin repeat domain 36B)
- AP000769
- ARID4B (AT-rich interaction domain 4B)
- ASH1L (ASH1 like histone lysine methyltransferase)
- ATM (ATM serine/threonine kinase)
- BAZ2B (bromodomain adjacent to zinc finger domain 2B)
- BCLAF3 (BCLAF1 and THRAP3 family member 3)
- BLTP1 (bridge-like lipid transfer protein family member 1)
- BMS1P1 (BMS1 pseudogene 1)
- BOD1L1 (biorientation of chromosomes in cell division 1 like 1)
- BRD10 (bromodomain containing 10)
- BRWD1 (bromodomain and WD repeat domain containing 1)
- CAPRIN2 (caprin family member 2)
- CARF (calcium responsive transcription factor)
- CCDC144A (coiled-coil domain containing 144A)
- CCDC66 (coiled-coil domain containing 66)
- CHD2 (chromodomain helicase DNA binding protein 2)
- CHD9 (chromodomain helicase DNA binding protein 9)
- CLK4 (CDC like kinase 4)
- CLN5 (CLN5 lysosomal BMP synthase)
- CROCCP3 (CROCC pseudogene 3)
- DMTF1 (cyclin D binding myb like transcription factor 1)
- FAM228B (family with sequence similarity 228 member B)
- FNBP4 (formin binding protein 4)
- GCC2 (GRIP and coiled-coil domain containing 2)
- GOLGB1 (golgin B1)
- GPATCH2L (G-patch domain containing 2 like)
- HERC2P9 (HERC2 pseudogene 9)
- HERC4 (HECT and RLD domain containing E3 ubiquitin protein ligase 4)
- HOOK3 (hook microtubule tethering protein 3)
- INO80D (INO80 complex subunit D)
- INTU (inturned planar cell polarity protein)
- KANSL1L (KAT8 regulatory NSL complex subunit 1 like)
- KPNA5 (karyopherin subunit alpha 5)
- LPP (LIM domain containing preferred translocation partner in lipoma)
- LRCH3 (leucine rich repeats and calponin homology domain containing 3)
- LRIG2 (leucine rich repeats and immunoglobulin like domains 2)
- MACF1 (microtubule actin crosslinking factor 1)
- MBD5 (methyl-CpG binding domain protein 5)
- MIPOL1 (mirror-image polydactyly 1)
- MKLN1 (muskelin 1)
- MON2 (MON2 regulator of endosome-to-Golgi trafficking)
- MYO9A (myosin IXA)
- MYSM1 (Myb like, SWIRM and MPN domains 1)
- N4BP2L2 (NEDD4 binding protein 2 like 2)
- NEMF (nuclear export mediator factor)
- NFAT5 (nuclear factor of activated T cells 5)
- NKTR (natural killer cell triggering receptor)
- NPHP3 (nephrocystin 3)
- ODF2L (outer dense fiber of sperm tails 2 like)
- PEAK1 (pseudopodium enriched atypical kinase 1)
- PHC3 (polyhomeotic homolog 3)
- PHF20L1 (PHD finger protein 20 like 1)
- PNISR (PNN interacting serine and arginine rich protein)
- POLI (DNA polymerase iota)
- POLK (DNA polymerase kappa)
- PPP1R12A (protein phosphatase 1 regulatory subunit 12A)
- RBM5 (RNA binding motif protein 5)
- REV3L (REV3 like, DNA directed polymerase zeta catalytic subunit)
- RICTOR (RPTOR independent companion of MTOR complex 2)
- RNPC3 (RNA binding region (RNP1, RRM) containing 3)
- RPAP2 (RNA polymerase II associated protein 2)
- RUFY2 (RUN and FYVE domain containing 2)
- SCAF11 (SR-related CTD associated factor 11)
- SENP6 (SUMO specific peptidase 6)
- SENP7 (SUMO specific peptidase 7)
- SHPRH (SNF2 histone linker PHD RING helicase)
- SMG1 (SMG1 nonsense mediated mRNA decay associated PI3K related kinase)
- SREK1 (splicing regulatory glutamic acid and lysine rich protein 1)
- TAOK1 (TAO kinase 1)
- TBC1D32 (TBC1 domain family member 32)
- TBCK (TBC1 domain containing kinase)
- TRIP11 (thyroid hormone receptor interactor 11)
- TTC14 (tetratricopeptide repeat domain 14)
- UBN2 (ubinuclein 2)
- USP34 (ubiquitin specific peptidase 34)
- UTRN (utrophin)
- VPS13B (vacuolar protein sorting 13 homolog B)
- VPS13C (vacuolar protein sorting 13 homolog C)
- WDPCP (WD repeat containing planar cell polarity effector)
- WSB1 (WD repeat and SOCS box containing 1)
- XRN1 (5'-3' exoribonuclease 1)
- ZBTB37 (zinc finger and BTB domain containing 37)
- ZFC3H1 (zinc finger C3H1-type containing)
- ZFYVE16 (zinc finger FYVE-type containing 16)
- ZMYM6 (zinc finger MYM-type containing 6)
- ZNF224 (zinc finger protein 224)
- ZNF26 (zinc finger protein 26)
- ZNF280D (zinc finger protein 280D)
- ZNF292 (zinc finger protein 292)
- ZNF37BP (zinc finger protein 37B, pseudogene)
- ZNF471 (zinc finger protein 471)
- ZNF493 (zinc finger protein 493)
- ZNF587 (zinc finger protein 587)
- ZNF621 (zinc finger protein 621)
- ZNF83 (zinc finger protein 83)
- ZSCAN30 (zinc finger and SCAN domain containing 30)
